# TG(14:1(9Z)/22:5(7Z,10Z,13Z,16Z,19Z)/24:1(15Z))

Organism: Homo sapiens
Source: Harmonizome dataset HMDB Metabolites of Enzymes
Set type: metabolite
Association: protein-metabolite associations by manual literature curation
Measurement: association by literature curation

Genes (34):
DGAT2, CES1, LIPA, PNLIPRP2, PNLIPRP1, LIPF, CETP, PNPLA3, APOE, DGAT1, MTTP, MOGAT1, CPT2, PNPLA4, CPT1A, CD36, APOA4, APOB, LIPE, LIPG, P4HB, CPT1B, MGLL, MOGAT2, LIPC,
APOC3, LPL, APOA5, APOA1, MOGAT3, PNLIP, CEL, SLC27A1, PLB1

Link: http://www.hmdb.ca/metabolites/HMDB48352
